PDE10A (Homo sapiens): relations recorded in MSigDB transcription factor motif sets

PDE10A has its expression controlled by EGR1; EGR2; EGR3; KLF12; LEF1; PAX2; PTF1A; REPIN1; ZBTB14; ZBTB18.